C6 (Homo sapiens): relations recorded in curated interaction databases

C6 interacts with ABL1 (IntAct) [PMID 17474147]; ACOT9 (IntAct/BioGRID) [PMID 28514442, 33961781]; ATF1 (BioGRID) [PMID 25192599]; B3GLCT (IntAct/BioGRID) [PMID 28514442, 33961781]; C5 (IntAct/BioGRID/HPRD) [PMID 1387399, 2808363, 30552328]; C7 (IntAct) [PMID 30552328]; C8A (IntAct) [PMID 30552328]; C8B (IntAct) [PMID 30552328]; C8G (IntAct) [PMID 30552328]; C9 (IntAct) [PMID 30552328]; DPY19L3 (IntAct/BioGRID) [PMID 28514442, 33961781]; EPHA1 (IntAct/BioGRID) [PMID 35384245]; F2 (HPRD) [PMID 3192535]; FN1 (BioGRID) [PMID 23750785]; FUS (BioGRID) [PMID 25192599]; FYN (IntAct) [PMID 17474147]; GRB2 (IntAct) [PMID 17474147]; NCK1 (IntAct) [PMID 17474147]; NPC2 (BioGRID) [PMID 33961781]; OGA (HPRD) [PMID 16169070]; RNF123 (BioGRID) [PMID 29676528]; RYBP (IntAct/BioGRID) [PMID 34316702]; SART3 (BioGRID) [PMID 21988832].
C6 is in a complex with C7 (IntAct) [PMID 14681455, 26489954, 26841837, 30552328, 34667172]; C8A (IntAct) [PMID 14681455, 26489954, 26841837, 30552328, 34667172]; C8B (IntAct) [PMID 14681455, 26489954, 26841837, 30552328, 34667172]; C8G (IntAct) [PMID 14681455, 26489954, 26841837, 30552328, 34667172]; C9 (IntAct) [PMID 14681455, 26489954, 26841837, 30552328, 34667172].